# PD135183

Organism: Homo sapiens
Source: Probes & Drugs

Targets (4):
- JAK2 (Janus kinase 2): covalent
- TYK2 (tyrosine kinase 2): covalent
- JAK3 (Janus kinase 3): covalent; biochemical pActivity 7.42; cellular pActivity 5.65
- JAK1 (Janus kinase 1): covalent; biochemical pActivity 6.36
